Organism: Homo sapiens
Source: miEAA, miRTarBase mature

microRNAs (8):
- hsa-miR-670-3p
- hsa-miR-5088-5p
- hsa-miR-1238-3p
- hsa-miR-4446-3p
- hsa-miR-3158-3p
- hsa-miR-4705
- hsa-miR-31-3p
- hsa-miR-1251-3p

microRNA set: NLGN1
